Gene list: PMC5655592 F4
Species: Homo sapiens
Database: Enrichr library PFOCR Pathways 2023
Study: PMC5655592
Set type: genes read from a pathway figure of a published paper
Resource: https://pfocr.wikipathways.org/

Genes (28):
- RPL39 (ribosomal protein L39)
- AR (androgen receptor)
- TRA (T cell receptor alpha locus)
- RPS12 (ribosomal protein S12)
- TRIM21 (tripartite motif containing 21)
- PLAT (plasminogen activator, tissue type)
- EIF4E (eukaryotic translation initiation factor 4E)
- HSPA2 (heat shock protein family A (Hsp70) member 2)
- RPL4 (ribosomal protein L4)
- ERP44 (endoplasmic reticulum protein 44)
- CANX (calnexin)
- RPL17 (ribosomal protein L17)
- RPSA (ribosomal protein SA)
- RPS16 (ribosomal protein S16)
- ZNRF4 (zinc and ring finger 4)
- RPL17-PS8
- SDHB (succinate dehydrogenase complex iron sulfur subunit B)
- RPS13 (ribosomal protein S13)
- RPL23 (ribosomal protein L23)
- TAFAZZIN (tafazzin, phospholipid-lysophospholipid transacylase)
- SDHD (succinate dehydrogenase complex subunit D)
- PDIA6 (protein disulfide isomerase family A member 6)
- RPL30 (ribosomal protein L30)
- DNAJC2 (DnaJ heat shock protein family (Hsp40) member C2)
- RPL24 (ribosomal protein L24)
- REL (REL proto-oncogene, NF-kB subunit)
- RPL27 (ribosomal protein L27)
- RPS10 (ribosomal protein S10)
